Structure: axial vasculature
Species: Danio rerio
Database: Alliance of Genome Resources curated wild-type expression
Description: Vasculature that runs along the rostral-caudal axis of the fish.
Identifier: ZFA:0001073
Parent terms: is a vasculature
Child terms with annotated genes: dorsal longitudinal anastomotic vessel (20); axial blood vessel (342); axial lymph vessel (8)
Aspect: zebrafish anatomy

Genes expressed here (137):
- ackr5 (atypical chemokine receptor 5): (Pharyngula:High-pec, RNA in situ); (Hatching:Long-pec, RNA in situ)
- adam8a (ADAM metallopeptidase domain 8a): (Pharyngula:Prim-25, RNA in situ); (Pharyngula:Prim-15, RNA in situ)
- afap1l1b (actin filament associated protein 1 like 1b): (Pharyngula:Prim-15, RNA in situ); (Pharyngula:Prim-25, RNA in situ); 2 more
- aldh16a1 (aldehyde dehydrogenase 16 family, member A1): (Pharyngula:Prim-15, RNA in situ); (Pharyngula:Prim-25, RNA in situ)
- alpl (alkaline phosphatase, biomineralization associated): (Larval:Protruding-mouth, expression assay) PMID:18426981
- amotl2a (angiomotin like 2a): (Pharyngula:Prim-25, RNA in situ) PMID:17293535; (Pharyngula:Prim-5, RNA in situ) PMID:17293535
- ap3b1a (adaptor related protein complex 3 subunit beta 1a): (Pharyngula:Prim-15, RNA in situ); (Pharyngula:Prim-25, RNA in situ)
- appb (amyloid beta precursor protein b): (Pharyngula:Prim-15, RNA in situ); (Pharyngula:Prim-25, RNA in situ)
- aqp7 (aquaporin 7): (Pharyngula:High-pec, RNA in situ); (Pharyngula:Prim-15, RNA in situ); 2 more
- arhgef7b (Rho guanine nucleotide exchange factor 7b): (Pharyngula:Prim-15, RNA in situ) PMID:17573532
- arl4aa (ARF like GTPase 4Aa): (Pharyngula:Prim-15, RNA in situ); (Pharyngula:Prim-25, RNA in situ)
- arl4ab (ARF like GTPase 4Ab): (Pharyngula:Prim-25, RNA in situ); (Pharyngula:Prim-15, RNA in situ)
- arrb2b (arrestin, beta 2b): (Pharyngula:Prim-15, RNA in situ); (Hatching:Long-pec, RNA in situ); 2 more
- aspn (asporin (LRR class 1)): (Pharyngula:Prim-15, RNA in situ); (Pharyngula:Prim-25, RNA in situ)
- birc5a (baculoviral IAP repeat containing 5a): (Hatching:Long-pec, RNA in situ) PMID:17511868; (Pharyngula:Prim-5, RNA in situ) PMID:19151781; 1 more
- brcc3 (BRCA1/BRCA2-containing complex, subunit 3): (Pharyngula:Prim-5, RNA in situ) PMID:21596366
- ca10a (carbonic anhydrase 10 (inactive)a): (Pharyngula:Prim-25, RNA in situ) PMID:18322140
- ca5a (carbonic anhydrase 5a): (Pharyngula:Prim-25, RNA in situ) PMID:18322140
- ca6 (carbonic anhydrase 6): (Pharyngula:Prim-25, RNA in situ) PMID:18322140
- calcrla (calcitonin receptor like receptor a): (Pharyngula:Prim-15, RNA in situ); (Pharyngula:High-pec, RNA in situ); 3 more
- calr3a (calreticulin 3a): (Hatching:Long-pec, RNA in situ); (Pharyngula:High-pec, RNA in situ); 2 more
- ccbe1 (collagen and calcium binding EGF domains 1): (Pharyngula:Prim-15, RNA in situ) PMID:24069224
- ccn2a (cellular communication network factor 2a): (Hatching:Pec-fin, RNA in situ) PMID:20503371; (Hatching:Long-pec, RNA in situ) PMID:20503371
- cdh5 (cadherin 5): (Pharyngula:Prim-5, RNA in situ) PMID:30953479; (Pharyngula:Prim-5, RNA in situ) PMID:17125762; 2 more
- clec14a (C-type lectin domain containing 14A): (Pharyngula:Prim-25, RNA in situ); (Pharyngula:High-pec, RNA in situ); 2 more
- cltca (clathrin, heavy chain a (Hc)): (Hatching:Long-pec, RNA in situ); (Pharyngula:High-pec, RNA in situ); 2 more
- col6a1 (collagen, type VI, alpha 1): (Hatching:Long-pec, RNA in situ) PMID:31882701; (Larval:Protruding-mouth, RNA in situ) PMID:31882701
- col6a2 (collagen, type VI, alpha 2): (Hatching:Long-pec, RNA in situ) PMID:31882701
- col6a3 (collagen, type VI, alpha 3): (Hatching:Long-pec, RNA in situ) PMID:31882701
- cpne1 (copine I): (Pharyngula:Prim-15, RNA in situ); (Pharyngula:Prim-25, RNA in situ)
- crip2 (cysteine rich protein 2): (Pharyngula:Prim-15, RNA in situ); (Pharyngula:Prim-25, RNA in situ)
- cst14a.2 (cystatin 14a, tandem duplicate 2): (Pharyngula:Prim-25, RNA in situ); (Pharyngula:Prim-15, RNA in situ)
- cst14b.2 (cystatin 14b, tandem duplicate 2): (Pharyngula:Prim-5, RNA in situ) PMID:31477754; (Larval:Protruding-mouth, RNA in situ) PMID:31477754
- ctsz (cathepsin Z): (Pharyngula:Prim-15, RNA in situ); (Pharyngula:Prim-25, RNA in situ)
- cysltr1 (cysteinyl leukotriene receptor 1): (Pharyngula:Prim-15, RNA in situ); (Pharyngula:Prim-25, RNA in situ)
- dab2 (DAB adaptor protein 2): (Pharyngula:Prim-25, RNA in situ); (Hatching:Long-pec, RNA in situ); 2 more
- dhrs3b (dehydrogenase/reductase 3b): (Pharyngula:Prim-15, RNA in situ); (Pharyngula:Prim-25, RNA in situ)
- dnajc3a (DnaJ heat shock protein family (Hsp40) member C3a): (Pharyngula:Prim-25, RNA in situ); (Pharyngula:Prim-15, RNA in situ)
- efnb2a (ephrin B2a): (Pharyngula:Prim-5, RNA in situ) PMID:31006651; (Pharyngula:Prim-5, RNA in situ) PMID:17125762
- elovl1b (ELOVL fatty acid elongase 1b): (Pharyngula:Prim-25, RNA in situ); (Pharyngula:Prim-15, RNA in situ)
- erg (ETS transcription factor ERG): (Pharyngula:Prim-15, RNA in situ); (Pharyngula:Prim-25, RNA in situ); 2 more
- esama (endothelial cell adhesion molecule a): (Pharyngula:Prim-5, RNA in situ) PMID:19504456
- ets1 (ETS proto-oncogene 1, transcription factor): (Pharyngula:Prim-5, RNA in situ) PMID:17125762
- etsrp (ETS1-related protein): (Pharyngula:Prim-5, RNA in situ) PMID:17125762
- fgfrl1b (fibroblast growth factor receptor like 1b): (Pharyngula:Prim-15, RNA in situ); (Pharyngula:Prim-25, RNA in situ)
- fhl1b (four and a half LIM domains 1b): (Pharyngula:High-pec, RNA in situ); (Hatching:Long-pec, RNA in situ)
- fkbp10b (FKBP prolyl isomerase 10b): (Pharyngula:Prim-25, RNA in situ); (Pharyngula:Prim-15, RNA in situ)
- fli1 (Fli-1 proto-oncogene, ETS transcription factor): (Pharyngula:Prim-15, RNA in situ); (Hatching:Long-pec, RNA in situ); 6 more
- fli1rs (Fli-1 proto-oncogene, ETS transcription factor-related sequence): (Pharyngula:Prim-5, RNA in situ) PMID:17125762
- flt4 (fms related receptor tyrosine kinase 4): (Pharyngula:Prim-15, RNA in situ) PMID:24069224; (Pharyngula:Prim-5, RNA in situ) PMID:17125762
- fn1a (fibronectin 1a): (Hatching:Long-pec, RNA in situ) PMID:22937010
- foxc1a (forkhead box C1a): (Pharyngula:Prim-5, RNA in situ) PMID:19070576
- foxc1b (forkhead box C1b): (Pharyngula:Prim-5, RNA in situ) PMID:19070576
- fstl1b (follistatin like 1b): (Pharyngula:Prim-25, RNA in situ) PMID:16890217; (Pharyngula:Prim-5, RNA in situ) PMID:16890217
- gata1a (GATA binding protein 1a): (Pharyngula:Prim-5, RNA in situ) PMID:17125762
- gata2a (GATA binding protein 2a): (Pharyngula:Prim-5, RNA in situ) PMID:17125762
- gja1b (gap junction protein alpha 1b): (Pharyngula:Prim-15, RNA in situ); (Pharyngula:Prim-25, RNA in situ); 1 more
- gng2 (G protein subunit gamma 2): (Segmentation:26+ somites, RNA in situ) PMID:16537812; (Pharyngula:Prim-5, RNA in situ) PMID:16537812
- hacd3 (3-hydroxyacyl-CoA dehydratase 3): (Pharyngula:Prim-25, RNA in situ); (Pharyngula:Prim-15, RNA in situ)
- heg1 (heart development protein with EGF like domains 1): (Pharyngula:Prim-15, RNA in situ); (Pharyngula:High-pec, RNA in situ); 2 more
- hey2 (hes related family bHLH transcription factor with YRPW motif 2): (Pharyngula:Prim-5, RNA in situ) PMID:19323830
- hoxc9a (homeobox C9a): (Pharyngula:Prim-25, RNA in situ); (Hatching:Long-pec, RNA in situ); 2 more
- hspa12b (heat shock protein family A (Hsp70) member 12B): (Pharyngula:Prim-25, RNA in situ) PMID:16968741; (Pharyngula:Prim-5, RNA in situ) PMID:16968741
- hspg2 (heparan sulfate proteoglycan 2): (Pharyngula:Prim-5, immunohistochemistry) PMID:18426981; (Hatching:Long-pec, immunohistochemistry) PMID:18426981; 1 more
- id1 (inhibitor of DNA binding 1, HLH protein): (Pharyngula:Prim-15, RNA in situ) PMID:25429520
- ifng1 (interferon gamma 1): (Pharyngula:Prim-25, RNA in situ) PMID:25490269
- ifngr1 (interferon gamma receptor 1): (Pharyngula:Prim-25, RNA in situ) PMID:25490269
- im:6911889 (im:6911889): (Pharyngula:Prim-15, RNA in situ); (Pharyngula:Prim-25, RNA in situ)
- im:7148949: (Hatching:Long-pec, RNA in situ); (Pharyngula:High-pec, RNA in situ)
- inka1b (inka box actin regulator 1b): (Pharyngula:Prim-15, RNA in situ); (Pharyngula:High-pec, RNA in situ); 2 more
- itga5 (integrin subunit alpha 5): (Pharyngula:Prim-15, RNA in situ); (Pharyngula:Prim-25, RNA in situ)
- itga9 (integrin subunit alpha 9): (Pharyngula:Prim-15, RNA in situ); (Pharyngula:Prim-25, RNA in situ)
- itgb1b (integrin subunit beta 1b): (Pharyngula:Prim-15, RNA in situ); (Pharyngula:Prim-15, RNA in situ) PMID:30151851; 2 more
- jak1 (Janus kinase 1): (Pharyngula:Prim-25, RNA in situ); (Pharyngula:Prim-15, RNA in situ)
- kank3 (KN motif and ankyrin repeat domains 3): (Pharyngula:Prim-5, RNA in situ) PMID:22387208
- kdrl (kinase insert domain receptor like): (Pharyngula:Prim-5, RNA in situ) PMID:30953479; (Pharyngula:Prim-5, RNA in situ) PMID:17125762; 1 more
- klf2a (KLF transcription factor 2a): (Pharyngula:Prim-25, RNA in situ) PMID:31006651
- lamc3 (laminin subunit gamma 3): (Hatching:Long-pec, immunohistochemistry) PMID:29417095
- limk2 (LIM domain kinase 2): (Hatching:Long-pec, RNA in situ) PMID:17300993; (Larval:Day 4, RNA in situ) PMID:17300993
- lmo4la (LIM domain only 4-like a): (Pharyngula:Prim-5, RNA in situ) PMID:14516683
- mgme1 (mitochondrial genome maintenance exonuclease 1): (Pharyngula:Prim-25, RNA in situ); (Pharyngula:Prim-15, RNA in situ)
- mmd (monocyte to macrophage differentiation-associated): (Larval:Protruding-mouth, RNA in situ) PMID:22814753
- mmd2a (monocyte to macrophage differentiation-associated 2a): (Larval:Protruding-mouth, RNA in situ) PMID:22814753
- msna (moesin a): (Pharyngula:Prim-25, RNA in situ); (Pharyngula:Prim-15, RNA in situ)
- mtmr8 (myotubularin related protein 8): (Pharyngula:Prim-5, RNA in situ) PMID:20815916; (Pharyngula:Prim-15, RNA in situ); 1 more
- myct1a (myc target 1a): (Pharyngula:High-pec, RNA in situ); (Hatching:Long-pec, RNA in situ); 2 more
- nap1l1 (nucleosome assembly protein 1-like 1): (Hatching:Long-pec, RNA in situ) PMID:31669493; (Larval:Protruding-mouth, RNA in situ) PMID:31669493
- ncor2 (nuclear receptor corepressor 2): (Pharyngula:Prim-15, RNA in situ); (Pharyngula:Prim-25, RNA in situ)
- nop58 (NOP58 ribonucleoprotein homolog (yeast)): (Pharyngula:Prim-25, RNA in situ); (Pharyngula:Prim-15, RNA in situ)
- osr1 (odd-skipped related transcription factor 1): (Pharyngula:Prim-25, RNA in situ); (Pharyngula:Prim-15, RNA in situ)
- pak2a (p21 protein (Cdc42/Rac)-activated kinase 2a): (Pharyngula:Prim-25, RNA in situ) PMID:17573532
- pak2b (p21 protein (Cdc42/Rac)-activated kinase 2b): (Pharyngula:High-pec, RNA in situ) PMID:17573532
- parp16 (poly (ADP-ribose) polymerase family, member 16): (Pharyngula:Prim-15, RNA in situ); (Pharyngula:Prim-25, RNA in situ)
- pdgfba (platelet derived growth factor subunit Ba): (Larval:Protruding-mouth, RNA in situ) PMID:20593033; (Pharyngula:Prim-5, RNA in situ) PMID:20593033; 1 more
- pdlim1 (PDZ and LIM domain 1 (elfin)): (Hatching:Long-pec, RNA in situ) PMID:17045553; (Larval:Day 4, RNA in situ) PMID:17045553
- pdlim4 (PDZ and LIM domain 4): (Pharyngula:Prim-5, RNA in situ) PMID:17045553
- pfn2b (profilin 2b): (Pharyngula:Prim-15, RNA in situ); (Pharyngula:Prim-25, RNA in situ)
- pitpnaa (phosphatidylinositol transfer protein, alpha a): (Pharyngula:Prim-15, RNA in situ); (Pharyngula:Prim-25, RNA in situ)
- plag1 (pleiomorphic adenoma gene 1): (Hatching:Long-pec, RNA in situ) PMID:16378757; (Pharyngula:Prim-25, RNA in situ) PMID:16378757
- plagl2 (pleiomorphic adenoma gene-like 2): (Pharyngula:Prim-25, RNA in situ) PMID:16378757; (Hatching:Long-pec, RNA in situ) PMID:16378757
- plagx (pleiomorphic adenoma gene X): (Hatching:Long-pec, RNA in situ) PMID:16378757; (Pharyngula:Prim-25, RNA in situ) PMID:16378757
- plekhg5a (pleckstrin homology domain containing, family G (with RhoGef domain) member 5a): (Segmentation:26+ somites, RNA in situ) PMID:18757825; (Pharyngula:Prim-5, RNA in situ) PMID:18757825
- plxnd1 (plexin D1): (Pharyngula:Prim-5, RNA in situ) PMID:17125762
- ptpn2b (protein tyrosine phosphatase non-receptor type 2b): (Pharyngula:Prim-25, RNA in situ); (Pharyngula:Prim-15, RNA in situ)
- rab5c (RAB5C, member RAS oncogene family): (Pharyngula:Prim-15, RNA in situ); (Pharyngula:Prim-25, RNA in situ)
- rpa3 (replication protein A3): (Pharyngula:Prim-15, RNA in situ); (Pharyngula:Prim-25, RNA in situ)
- scpep1 (serine carboxypeptidase 1): (Pharyngula:Prim-25, RNA in situ); (Pharyngula:Prim-15, RNA in situ)
- selenbp1 (selenium binding protein 1): (Pharyngula:Prim-25, RNA in situ); (Pharyngula:Prim-15, RNA in situ)
- sfrp5 (secreted frizzled-related protein 5): (Hatching:Long-pec, RNA in situ) PMID:16504595
- sh3gl1b (SH3-domain GRB2-like 1b): (Pharyngula:Prim-25, RNA in situ); (Pharyngula:Prim-15, RNA in situ)
- si:dkey-204f11.66p (si:dkey-204f11.66, pseudogene): (Pharyngula:Prim-25, RNA in situ); (Pharyngula:Prim-15, RNA in situ)
- si:dkey-222f8.3 (si:dkey-222f8.3): (Pharyngula:Prim-15, RNA in situ); (Pharyngula:Prim-25, RNA in situ)
- slc4a2a (solute carrier family 4 member 2a): (Pharyngula:Prim-5, RNA in situ) PMID:18046018
- snx1a (sorting nexin 1a): (Hatching:Long-pec, RNA in situ); (Pharyngula:High-pec, RNA in situ); 2 more
- snx5 (sorting nexin 5): (Pharyngula:Prim-15, RNA in situ); (Pharyngula:Prim-25, RNA in situ)
- snx8a (sorting nexin 8a): (Pharyngula:Prim-25, RNA in situ); (Pharyngula:Prim-15, RNA in situ)
- sox18 (SRY-box transcription factor 18): (Pharyngula:Prim-5, RNA in situ) PMID:18032732
- sox7 (SRY-box transcription factor 7): (Pharyngula:Prim-5, RNA in situ) PMID:18032732
- ssr3 (signal sequence receptor, gamma): (Pharyngula:Prim-25, RNA in situ); (Pharyngula:Prim-15, RNA in situ)
- st3gal2 (ST3 beta-galactoside alpha-2,3-sialyltransferase 2): (Pharyngula:Prim-5, RNA in situ) PMID:25534026
- st3gal3a (ST3 beta-galactoside alpha-2,3-sialyltransferase 3a): (Pharyngula:Prim-5, RNA in situ) PMID:25534026
- st3gal3b (ST3 beta-galactoside alpha-2,3-sialyltransferase 3b): (Pharyngula:Prim-5, RNA in situ) PMID:25534026
- st3gal4 (ST3 beta-galactoside alpha-2,3-sialyltransferase 4): (Pharyngula:Prim-5, RNA in situ) PMID:25534026
- stab2 (stabilin 2): (Pharyngula:Prim-25, RNA in situ) PMID:19504456; (Hatching:Long-pec, RNA in situ) PMID:19504456; 1 more
- sult2st1 (sulfotransferase family 2, cytosolic sulfotransferase 1): (Pharyngula:Prim-15, RNA in situ); (Pharyngula:Prim-25, RNA in situ)
- tagln2 (transgelin 2): (Pharyngula:Prim-25, RNA in situ); (Pharyngula:Prim-15, RNA in situ)
- tcima (transcriptional and immune response regulator a): (Pharyngula:Prim-15, RNA in situ); (Pharyngula:Prim-25, RNA in situ); 2 more
- tek (TEK tyrosine kinase, endothelial): (Pharyngula:Prim-5, RNA in situ) PMID:21045210; (Hatching:Long-pec, RNA in situ) PMID:21045210
- thbs1b (thrombospondin 1b): (Pharyngula:Prim-25, RNA in situ); (Pharyngula:Prim-15, RNA in situ)
- tln1 (talin 1): (Pharyngula:Prim-25, RNA in situ); (Pharyngula:High-pec, RNA in situ); 2 more
- twist2 (twist2): (Pharyngula:High-pec, RNA in situ); (Pharyngula:Prim-15, RNA in situ); 2 more
- vegfaa (vascular endothelial growth factor Aa): (Hatching:Long-pec, RNA in situ) PMID:17698971
- vegfab (vascular endothelial growth factor Ab): (Hatching:Long-pec, RNA in situ) PMID:17698971
- yrk (Yes-related kinase): (Pharyngula:Prim-5, RNA in situ) PMID:19504456
- zbtb2b (zinc finger and BTB domain containing 2b): (Pharyngula:Prim-25, RNA in situ); (Pharyngula:Prim-15, RNA in situ)
- zgc:110239 (zgc:110239): (Pharyngula:Prim-25, RNA in situ); (Hatching:Long-pec, RNA in situ); 2 more
- zgc:64051 (zgc:64051): (Pharyngula:Prim-25, RNA in situ); (Pharyngula:Prim-15, RNA in situ)

Further genes annotated to more specific terms (294):
abcc6a, acp5a, acta2, acvrl1, adarb1b, adora2b, adtrp1, agtr2, ahr2, angpt1, antxr1c, anxa3b, aplnra, aplnrb, aqp1a.1, aqp8a.1, arap3, arhgap29a, arhgef9b, arpc1b, atoh8, bcl6b, bhlhe41, birc2, birc5b,
bmp2b, bmp4, bmper, bmpr1aa, bmpr1ab, bmpr2a, cald1b, cbfb, ccl25b, ccm2, cd248b, cdca7a, cebpa, cemip2, cisha, cldn5a, cldn5b, cnn2, cnr2, col12a1a, col4a1, colec12, coro1a, cpn1, csf1ra,
csf1rb, ctnnb1, cxcl12b, cxcl8a, cxcr4a, cyp1a, cyria, ddx18, ddx46, dlc, dll4, dnmt3ba, dnmt3bb.1, dre-mir-107, dre-mir-221, dre-mir-222, drll.2, drll.3, dusp5, ece1, ecscr, edn1, elf3, elmo1, emilin1a,
emilin2b, eng, engl, enox1, enpp2, epas1b, ephb2a, ephb4a, epob, erf, esamb, esm1, f11r.1, f2r, fam76b, fgd5a, fgfr1a, fgfr2, fgfr3, flt1, flt3, fmnl3, fosab, foxp1a, ftr82,
g6pc3, gata2b, gb:bg305838, gdf6a, gdf7, gfi1aa, gfi1ab, gfi1b, gipc1, gja5a, gjb8, glrx5, gna13b, gnai2a, gpr183a, gtpbp1l, hapln1b, hapln3, hbbe1.1, hdac3, her12, hhex, hif1ab, hlx1, hmga2,
hoxd4a, icam3, idh1, ifi30a, ifng1r, ifngr1l, igfbp7, ikzf1, iqgap1, irf1b, irf7, itga2b, itgb1a, jag1b, jak2a, jam3b, jun, kank4, kdr, kif11, krit1, krt18a.1, lama4, lcp1, ldb2a,
limk1a, lmo2, lnc.tie1, lnx2b, lpar1, lrp1aa, lrrc15, lyve1a, lyve1b, lyz, mafba, mafbb, mb, mcamb, mcm10, mecom, meis1b, mir142a, mmp13b, mmp2, mob4, mpl, mpx, mrc1a, myb,
mybl2a, myl2a, myo6a, naa35, nf1a, nf1b, nkx2-5, notch1a, notch1b, notch3, notchl, nova2, nr2f1a, nr2f1b, nr2f2, nrarpa, nrp1a, nrp1b, nrp2a, ntn4, nus1, otc, p2ry12, pank2, pax1b,
pax9, pdcd2, pdgfrb, pdlim5a, phlda3, pik3cd, plk2b, plvapb, pnrc2, prox1a, prox3, ptch2, ptena, ptger3, ptger4b, ptgs1, ptprb, ptprc, rag1, rasgrp3, rasgrp4, rasip1, rbm24a, rbm24b, ren,
rhocb, rhogb, rprma, rprmb, rprml, runx1, rxrab, s1pr1, sec14l8, sele, selp, sema3e, sh3gl3b, sh3kbp1, she, si:dkey-28n18.9, si:dkeyp-97a10.2, siah2l, slc20a1a, slc25a38a, slc25a38b, slc6a6b, snrkb, sox11b, sparc,
spi1b, spi2, srebf1, srebf2, ssrp1a, ssrp1b, stab1, sulf1, supt16h, tab2, tagln, tal1, tbx20, tcf15, tet2, tet3, tgfb1a, tgfb1b, tgfb3, tgfbr2b, tgfbr3, thsd1, tie1, tm4sf1, tmem14ca,
tmem230a, traf4a, trim33, trpc6a, tspan18a, tspo, twist1a, unc5b, vap, vash1, vasna, vegfc, vwf, wnk1a, wnk1b, wu:fc25e04, wu:fd56d05, wu:fj67h05, xgb
